# filopodium assembly

Organism: Macaca mulatta
Source: Gene Ontology annotations
Aspect: biological process
Evidence codes: IBA biological aspect of ancestor; IEA electronic annotation

The assembly of a filopodium, a thin, stiff protrusion extended by the leading edge of a motile cell such as a crawling fibroblast or amoeba, or an axonal growth cone.

Genes annotated directly (6):
- FGD1 (FYVE, RhoGEF and PH domain containing 1): involved in, IBA; IEA
- FGD2 (FYVE, RhoGEF and PH domain containing 2): involved in, IBA
- FGD3 (FYVE, RhoGEF and PH domain containing 3): involved in, IBA
- FGD4 (FYVE, RhoGEF and PH domain containing 4): involved in, IBA
- SPATA13 (spermatogenesis associated 13): involved in, IEA; IBA
- VSTM5 (V-set and transmembrane domain containing 5): involved in, IBA; IEA

Genes annotated directly: involved in, IEA (8):
FMNL3 SRGAP2 EZR ARHGEF4 BAIAP2 S1PR2 RAB17 PPP1R9B

Identifier: GO:0046847
Parent terms: is a plasma membrane bounded cell projection assembly
